Organism: Mus musculus
Source: Mouse Genome Informatics, Mammalian Phenotype annotations of single-gene genotypes

Genes whose perturbation gives this phenotype (1):
- Egr1 (early growth response 1): Egr1<tm1Jmi>/Egr1<tm1Jmi> PMID:8703054

Further genes annotated to more specific terms (43):
Abca1 Adcyap1 Afp Akr1b7 Akr1c18 Bmal1 Cbs Cdk4 Clock Cnr1 Crybb2 Csf2 Ddr2 Edn2 Esr1 Fshb Fshr Fzd4 Gnrh1 Gnrhr Hpgd Hsd17b3 Inhba Irs2 Kpna1
Ldoc1 Lhb Lhcgr Mark2 Mboat4 Mirc33 Nos3 Nr2c2 Nr2f2 Nr5a2 Pappa Por Prlr Ptgs1 Rbms1 Timp1 Tnfaip3 Tshr

Phenotype: abnormal circulating progesterone level
anomaly in the blood concentration of the antiestrogenic steroid released by the corpus luteum that stimulates the uterus to prepare for pregnancy
Identifier: MP:0005184
Synonyms: abnormal circulating level of progesterone
Parent terms: is a abnormal circulating hormone level; is a abnormal progesterone level
Child terms with annotated genes: decreased circulating progesterone level (33); increased circulating progesterone level (12)
